Organism: Rattus norvegicus
Source: Rat Genome Database disease ontology annotations
Evidence codes: ISO sequence orthology

Genes annotated directly (1):
- Tert (telomerase reverse transcriptase): ISO from ClinVar PMID:23348503

Disease: hepatosplenic T-cell lymphoma
A mature T-cell and NK-cell lymphoma that is characterized by the presence of medium-size neoplastic lymphocytes infiltrating the hepatic sinusoids and that originates from cytotoxic T-cells, usually of gamma/delta T-cell type.
Identifier: DOID:0081049
Parent terms: is a mature T-cell and NK-cell lymphoma
